PNPT1 (Homo sapiens): relations recorded in curated interaction databases

PNPT1 interacts with AARS2 (BioGRID) [PMID 34079125]; ACAD9 (IntAct/BioGRID) [PMID 28514442, 32877691, 33961781]; ADARB1 (IntAct/BioGRID) [PMID 32296183]; AMT (BioGRID) [PMID 31536960]; ATP5F1D (IntAct/BioGRID) [PMID 28514442, 33961781]; AUH (BioGRID) [PMID 32877691]; AURKB (BioGRID) [PMID 33961781]; BCAR1 (IntAct) [PMID 28007913]; BCL2L13 (BioGRID) [PMID 31536960]; C1QBP (BioGRID) [PMID 32877691]; CALR3 (BioGRID) [PMID 33961781]; CDC34 (BioGRID) [PMID 29564676]; CIART (BioGRID) [PMID 33961781]; CLIP1 (BioGRID) [PMID 35271311]; CLPP (BioGRID) [PMID 31056398, 32628020]; CLTB (BioGRID) [PMID 26344197]; COX8A (BioGRID) [PMID 34079125]; CS (BioGRID) [PMID 32877691, 34079125]; DDX28 (BioGRID) [PMID 32877691]; DPY30 (BioGRID) [PMID 22939629]; DYM (BioGRID) [PMID 35831314]; EFTUD2 (BioGRID) [PMID 28515276]; EIF4A1 (BioGRID) [PMID 26344197]; EP300 (BioGRID) [PMID 33742100]; EXD2 (BioGRID) [PMID 32877691].
PNPT1 interacts with FAHD1 (IntAct/BioGRID) [PMID 26186194, 28514442, 33961781]; FASTKD2 (BioGRID) [PMID 32877691]; FASTKD3 (IntAct/BioGRID) [PMID 20869947, 32877691]; FASTKD5 (BioGRID) [PMID 32877691]; GATC (BioGRID) [PMID 22939629]; GATD3 (BioGRID) [PMID 32877691]; GBP4 (IntAct/BioGRID) [PMID 30021884]; GFM1 (BioGRID) [PMID 31536960, 32877691]; GFM2 (BioGRID) [PMID 32877691]; GRPEL1 (BioGRID) [PMID 35831314]; GRSF1 (BioGRID) [PMID 23473034, 29395067, 32877691]; HEATR3 (BioGRID) [PMID 35271311]; HINT2 (BioGRID) [PMID 32877691]; HMGCL (BioGRID) [PMID 26186194, 33961781]; HMGN1 (BioGRID) [PMID 35831314]; HSCB (IntAct/BioGRID) [PMID 24606901, 28380382, 33957083]; HSPB1 (IntAct/BioGRID) [PMID 22939629, 25277244]; HSPD1 (IntAct/BioGRID) [PMID 29568061]; IMMP2L (IntAct/BioGRID) [PMID 31617661]; LONP1 (BioGRID) [PMID 32877691]; LRFN2 (BioGRID) [PMID 33961781]; LRPPRC (BioGRID) [PMID 32877691]; LTN1 (IntAct/BioGRID) [PMID 26496610]; MALSU1 (BioGRID) [PMID 33961781]; MCC (IntAct) [PMID 17353931].
PNPT1 interacts with MDH2 (BioGRID) [PMID 32877691]; METTL15 (BioGRID) [PMID 32877691]; METTL17 (BioGRID) [PMID 32877691]; MGST3 (IntAct) [PMID 29568061]; MRM1 (BioGRID) [PMID 29568061]; MRM2 (BioGRID) [PMID 33961781]; MRPL11 (BioGRID) [PMID 32877691]; MRPL12 (IntAct/BioGRID) [PMID 28514442, 33961781]; MRPL23 (BioGRID) [PMID 33961781]; MRPL42 (BioGRID) [PMID 33961781]; MRPL58 (IntAct/BioGRID) [PMID 20186120, 32877691]; MRPS12 (BioGRID) [PMID 32877691]; MRPS17 (BioGRID) [PMID 33961781]; MRPS26 (BioGRID) [PMID 32877691]; MRRF (BioGRID) [PMID 32877691]; MTERF3 (BioGRID) [PMID 32877691]; MTG1 (BioGRID) [PMID 32877691]; MTG2 (BioGRID) [PMID 32877691, 33961781]; MTIF2 (BioGRID) [PMID 32877691]; MTIF3 (BioGRID) [PMID 32877691]; MTRES1 (BioGRID) [PMID 32877691]; MTRF1 (BioGRID) [PMID 32877691]; MTRF1L (BioGRID) [PMID 32877691]; MTRFR (BioGRID) [PMID 32877691]; MYCN (BioGRID) [PMID 35013218].
PNPT1 interacts with NCAPD2 (BioGRID) [PMID 22939629]; NCL (BioGRID) [PMID 22939629]; NTRK1 (BioGRID) [PMID 25921289]; NUDCD2 (BioGRID) [PMID 32665550]; NUP107 (BioGRID) [PMID 22939629]; NUP153 (BioGRID) [PMID 22939629]; NUP214 (BioGRID) [PMID 22939629]; NVL (BioGRID) [PMID 35271311]; NXF1 (BioGRID) [PMID 22658674]; OSGEP (BioGRID) [PMID 33961781]; PAK4 (IntAct) [PMID 29100370]; PARL (IntAct/BioGRID) [PMID 31617661]; PCDHA4 (BioGRID) [PMID 33961781]; PDE12 (BioGRID) [PMID 33961781]; PDHA1 (BioGRID) [PMID 34079125]; PDK1 (IntAct/BioGRID) [PMID 29568061]; PDLIM1 (BioGRID) [PMID 22939629]; PFDN5 (BioGRID) [PMID 33961781]; PLEKHA4 (BioGRID) [PMID 31091453]; PMPCA (BioGRID) [PMID 26344197, 32877691]; PMPCB (BioGRID) [PMID 26344197, 32877691]; PPA2 (BioGRID) [PMID 26186194]; PRKCSH (BioGRID) [PMID 22939629]; PRKN (BioGRID) [PMID 35509820]; PRR3 (BioGRID) [PMID 33961781].
PNPT1 interacts with PTBP1 (BioGRID) [PMID 22939629]; QRSL1 (BioGRID) [PMID 33961781]; RAF1 (BioGRID) [PMID 36244648]; RANGAP1 (BioGRID) [PMID 22939629]; RHOG (BioGRID) [PMID 31871319]; RPUSD4 (BioGRID) [PMID 32877691]; S100A16 (BioGRID) [PMID 35831314]; SERBP1 (BioGRID) [PMID 33961781]; SERPINA12 (IntAct/BioGRID) [PMID 28514442, 33961781]; SIRT7 (BioGRID) [PMID 22586326]; SLC25A10 (BioGRID) [PMID 33961781]; SLIRP (BioGRID) [PMID 32877691]; SND1 (BioGRID) [PMID 31536960]; SSBP1 (BioGRID) [PMID 32877691]; SUPV3L1 (IntAct/BioGRID) [PMID 28514442, 33961781]; TACO1 (BioGRID) [PMID 32877691]; TAGLN (IntAct) [PMID 32774160]; TBRG4 (IntAct/BioGRID) [PMID 28514442, 32877691, 33961781]; TCL1A (BioGRID) [PMID 33961781]; TFAM (BioGRID) [PMID 32877691]; TMED2 (IntAct/BioGRID) [PMID 28514442, 33961781]; TMEM183A (BioGRID) [PMID 33961781]; TRAF6 (IntAct) [PMID 17353931]; TRAP1 (BioGRID) [PMID 34079125]; TRIM67 (BioGRID) [PMID 36215168].
PNPT1 interacts with TRMT61B (IntAct/BioGRID) [PMID 29568061, 33961781]; TRUB2 (BioGRID) [PMID 32877691]; TSFM (BioGRID) [PMID 32877691, 35831314]; TUFM (BioGRID) [PMID 32877691]; TYRO3 (IntAct/BioGRID) [PMID 35384245]; UQCRFS1 (BioGRID) [PMID 33961781]; VIRMA (BioGRID) [PMID 29507755]; VWA8 (BioGRID) [PMID 32877691]; WIF1 (BioGRID) [PMID 33961781]; XIRP2 (IntAct/BioGRID) [PMID 30021884]; YAF2 (BioGRID) [PMID 27684187]; YARS2 (BioGRID) [PMID 33961781]; ZDHHC5 (IntAct) [PMID 31402609]; ZRANB1 (BioGRID) [PMID 35944360]; ZSCAN31 (BioGRID) [PMID 33961781].
PNPT1 is in a complex with SUPV3L1 (IntAct) [PMID 14681455, 19509288, 30301808].